Organism: Drosophila melanogaster
Source: Gene Ontology annotations
Aspect: cellular component
Evidence codes: IDA direct assay; IMP mutant phenotype; IPI physical interaction

Genes annotated directly (9):
- aub (aubergine): is active in, IDA PMID:21106531
- SoYb (Sister of Yb): is active in, IDA PMID:31267711 | located in, IDA PMID:21863019
- vret (vreteno): is active in, IDA PMID:22902557; IDA PMID:31267711 | located in, IPI with fs(1)Yb PMID:21863019; IPI with armi PMID:21863019
- fs(1)Yb (female sterile (1) Yb): is active in, IDA PMID:21106531; IDA PMID:22902557; IDA PMID:31267711 | located in, IDA PMID:19433453; IDA PMID:20966047; IDA PMID:31833223
- armi (armitage): is active in, IDA PMID:21106531; IDA PMID:22902557; IDA PMID:25049272; IDA PMID:31123065; 1 more | located in, IDA PMID:20818334; IDA PMID:20966047; IMP PMID:31833223
- shu (shutdown): is active in, IDA PMID:22902557
- piwi (P-element induced wimpy testis): is active in, IPI with armi PMID:21863019; IDA PMID:22902557; IDA PMID:31123065; IMP PMID:31833223
- BoYb (Brother of Yb): located in, IDA PMID:21863019
- lncRNA:flam (flamenco): located in, IDA PMID:31267711

GO term: Yb body
A cytoplasmic part that appears as an electron-dense sphere of around 1.5 micron diameter containing Yb protein found in somatic cells of ovary and testis. There are one to two Yb bodies per cell.
Identifier: GO:0070725
Parent terms: is a cytoplasmic ribonucleoprotein granule
